Organism: Homo sapiens
Source: Gene Ontology annotations
Aspect: biological process
Evidence codes: IDA direct assay; IEA electronic annotation; IGI genetic interaction; IMP mutant phenotype; ISS sequence or structural similarity

Genes annotated directly (6):
- CHCHD10 (coiled-coil-helix-coiled-coil-helix domain containing 10): involved in, ISS; IEA
- STARD7 (StAR related lipid transfer domain containing 7): involved in, IDA PMID:27694445; IDA PMID:28401922; IDA PMID:28821867; IDA PMID:29301859; 1 more
- MFN2 (mitofusin 2): involved in, IDA PMID:11181170
- PLSCR3 (phospholipid scramblase 3): involved in, IMP PMID:16939411
- TIMM50: involved in, IMP PMID:15044455
- PRELID3B (PRELI domain containing 3B): involved in, IGI with FB:FBgn0029161 PMID:39680501

Further genes annotated to more specific terms (51):
AGK, APOO, APOOL, BCS1L, CHCHD3, CHCHD6, CIBAR1, COX18, DNAJC11, GHITM, HSPA9, IMMT, LETM1, MAIP1, MICOS10, MICOS13, MIMS1, MOAP1, MTCH1, MTCH2, MTX1, MTX2, MTX3, NDUFA13, NME3,
OMA1, OPA1, OXA1L, ROMO1, SAMM50, SLC25A46, TAFAZZIN, TIMM10, TIMM10B, TIMM13, TIMM22, TIMM29, TIMM8A, TIMM8B, TIMM9, TMEM11, TMEM126A, TOMM20, TOMM22, TOMM40, TOMM5, TOMM6, TOMM7, TOMM70, UQCC3,
YME1L1

GO term: mitochondrial membrane organization
A process that is carried out at the cellular level which results in the assembly, arrangement of constituent parts, or disassembly of a mitochondrial membrane, either of the lipid bilayer surrounding a mitochondrion.
Identifier: GO:0007006
Synonyms: mitochondrial membrane organisation
Parent terms: is a mitochondrion organization; is a membrane organization
Child terms with annotated genes: inner mitochondrial membrane organization (43); outer mitochondrial membrane organization (14); protein insertion into mitochondrial membrane (19)
